AKT2 (Homo sapiens): relations recorded in curated interaction databases

AKT2 interacts with ABCG8 (IntAct/BioGRID) [PMID 21988832]; AKT1 (IntAct/BioGRID/HPRD) [PMID 12176337, 28514442, 33961781]; AKT1S1 (HPRD) [PMID 12524439]; AKT3 (IntAct/BioGRID) [PMID 34591612]; AP1G1 (BioGRID) [PMID 35271311]; AP4M1 (IntAct/BioGRID) [PMID 26496610]; APOA1 (BioGRID) [PMID 21988832]; APOB (BioGRID) [PMID 21988832]; APP (BioGRID) [PMID 21832049]; APPL1 (BIND/BioGRID/HPRD) [PMID 10490823, 17030088]; ARRB2 (IntAct/DIP) [PMID 19122674]; BLVRA (BioGRID) [PMID 27166089]; C11orf52 (BioGRID) [PMID 34079125]; CASP3 (IntAct) [PMID 17544405]; CCL14 (BioGRID) [PMID 21988832]; CCNA2 (IntAct/DIP) [PMID 24670654]; CCNF (BioGRID) [PMID 36114006]; CCT5 (BioGRID) [PMID 35831314]; CDC37 (IntAct) [PMID 12176997]; CDK3 (IntAct/BioGRID) [PMID 26186194, 28514442, 33961781]; CDKN1A (BioGRID) [PMID 16982699]; CHUK (BIND/HPRD) [PMID 12048203]; CLIP3 (BioGRID) [PMID 19139280]; COIL (BioGRID) [PMID 34079125]; CSK (BioGRID) [PMID 26344197].
AKT2 interacts with CUL1 (BioGRID) [PMID 29103612]; DARS1 (BioGRID) [PMID 35831314]; DNAJB13 (BioGRID) [PMID 33957083]; DSTN (IntAct/BioGRID) [PMID 34591612]; DYRK1A (BioGRID) [PMID 35831314]; EGFR (BioGRID) [PMID 24797263]; EGLN1 (BioGRID) [PMID 27563096]; EIF4EBP1 (BioGRID) [PMID 26344197]; ERC1 (IntAct/BioGRID) [PMID 32707033]; ERO1A (BioGRID) [PMID 35831314]; ESR1 (BioGRID/HPRD) [PMID 11507039]; FASN (BioGRID) [PMID 35831314]; FAT3 (IntAct/BioGRID) [PMID 28514442]; FKBP5 (BioGRID) [PMID 28363942]; FOXO4 (HPRD) [PMID 11313479]; FSHR (BioGRID/HPRD) [PMID 15070827]; G6PD (BioGRID) [PMID 35831314]; GGA1 (BioGRID) [PMID 26344197]; GJA1 (BioGRID) [PMID 34079125]; GNB1 (BioGRID) [PMID 26895380]; GRK5 (BioGRID) [PMID 22952844]; GSK3B (BIND/IntAct/BioGRID/HPRD) [PMID 12434148]; H2BC11 (BioGRID) [PMID 36736316]; H2BC17 (BioGRID) [PMID 36736316]; H2BC21 (BioGRID) [PMID 36736316].
AKT2 interacts with H2BC26 (BioGRID) [PMID 36736316]; H2BC3 (BioGRID) [PMID 36736316]; H3C1 (BioGRID) [PMID 22158034]; H3C10 (BioGRID) [PMID 22158034]; H3C11 (BioGRID) [PMID 22158034]; H3C12 (BioGRID) [PMID 22158034]; H3C2 (BioGRID) [PMID 22158034]; H3C3 (BioGRID) [PMID 22158034]; H3C4 (BioGRID) [PMID 22158034]; H3C6 (BioGRID) [PMID 22158034]; H3C7 (BioGRID) [PMID 22158034]; H3C8 (BioGRID) [PMID 22158034]; HNRNPH1 (BioGRID) [PMID 26760575]; HSP90AA1 (BioGRID/HPRD) [PMID 11988487, 22939624]; HSP90AB1 (IntAct) [PMID 22939624]; KCNQ3 (BioGRID) [PMID 33961781]; KRAS (BioGRID) [PMID 34079125]; LAMP1 (BioGRID) [PMID 34079125]; LMAN2 (IntAct/BioGRID) [PMID 34591612]; LRRK2 (IntAct) [PMID 24947832]; LYN (BioGRID) [PMID 34079125]; MAPT (IntAct) [PMID 35063084]; MEOX2 (BioGRID) [PMID 32296183]; MTCP1 (BioGRID/HPRD) [PMID 10983986, 11707444]; NAMPT (BioGRID) [PMID 21988832].
AKT2 interacts with NIBAN2 (BioGRID) [PMID 35831314]; NR2F2 (IntAct/BioGRID) [PMID 28514442, 33961781]; NSMCE4A (IntAct/BioGRID) [PMID 28514442]; PAK2 (BioGRID) [PMID 35831314]; PDHA1 (IntAct) [PMID 27505672]; PDHB (BioGRID) [PMID 36736316]; PDK1 (IntAct) [PMID 27505672]; PDPK1 (BioGRID/HPRD) [PMID 12048203, 27563096]; PFKP (BioGRID) [PMID 29038421]; PICK1 (IntAct/BioGRID) [PMID 32296183]; PIK3CB (BioGRID) [PMID 26344197]; PIK3CD (BioGRID) [PMID 26344197]; PIP5K1C (BioGRID) [PMID 26149501]; PLEKHA4 (BioGRID) [PMID 31091453]; PLEKHO1 (BioGRID) [PMID 17942896]; PNPLA3 (IntAct/BioGRID) [PMID 21988832]; POFUT1 (BioGRID) [PMID 21988832]; POLR1B (BioGRID) [PMID 21988832]; PPP2CA (BioGRID) [PMID 27563096]; PREB (BioGRID) [PMID 36736316]; PRKCZ (BioGRID) [PMID 18353613]; PRKDC (BioGRID) [PMID 15678105, 16221682]; PRKN (BioGRID) [PMID 35256949]; PSMD9 (IntAct/BioGRID) [PMID 26186194, 28514442, 33961781]; RAB2A (BioGRID) [PMID 34079125].
AKT2 interacts with RAB35 (BioGRID) [PMID 34079125]; RAB3D (HPRD) [PMID 11903042]; RACGAP1 (IntAct/BioGRID) [PMID 26496610]; RCHY1 (BioGRID) [PMID 33961781]; REL (IntAct/BioGRID) [PMID 32296183]; RHOQ (BioGRID) [PMID 31871319]; RPE (BioGRID) [PMID 26344197]; SETDB1 (IntAct/BioGRID) [PMID 17577629]; SH3RF1 (IntAct/BioGRID/HPRD) [PMID 14504284, 17535800, 32296183]; SKI (BioGRID) [PMID 19875456]; SLC2A4 (HPRD) [PMID 11500317]; SNAI1 (BioGRID) [PMID 22158034]; SNX27 (IntAct/BioGRID) [PMID 21988832, 34315543]; SORBS2 (BioGRID) [PMID 21988832]; SORBS3 (IntAct/BioGRID) [PMID 32296183]; SPRR2A (BioGRID) [PMID 21988832]; SRSF5 (BioGRID) [PMID 36736316]; STEAP4 (BioGRID) [PMID 21988832]; TCL1A (BIND/BioGRID/HPRD) [PMID 10983986, 11707444]; TCL1B (BioGRID/HPRD) [PMID 10983986]; TFAP2C (IntAct) [PMID 24835590]; TMED2 (BioGRID) [PMID 21988832]; TMEM17 (IntAct/BioGRID) [PMID 26638075]; TOP3B (BioGRID) [PMID 35748872]; TPM2 (IntAct/BioGRID) [PMID 28514442].
AKT2 interacts with TRIB3 (BioGRID/HPRD) [PMID 12791994, 30071535]; TRIM67 (BioGRID) [PMID 36215168]; TSC2 (HPRD) [PMID 12167664]; TTC3 (IntAct/BioGRID) [PMID 20059950]; UBB (IntAct/BioGRID) [PMID 28514442, 33961781]; UBE2O (IntAct/BioGRID) [PMID 28514442, 33961781]; UCHL1 (IntAct/BioGRID) [PMID 28636190]; USP9Y (IntAct/BioGRID) [PMID 28514442]; VHL (BioGRID) [PMID 27563096]; VIM (IntAct/BioGRID) [PMID 20856200]; WDR26 (BioGRID) [PMID 26895380]; XAF1 (BioGRID) [PMID 33961781]; XIAP (HPRD) [PMID 14645242]; YIF1B (BioGRID) [PMID 36736316].
AKT2 is in a complex with SH3RF1 (CORUM) [PMID 14504284]; TCL1A (CORUM) [PMID 10983986].